Organism: Homo sapiens
Source: Enrichr library Rummagene signatures
Set type: gene sets mined from supplementary tables of open-access papers
Resource: https://rummagene.com/

Labelled up (13):
ACY1, ALDH3A2, APOC3, ATP6V0D1, DLST, ECHDC1, ENTPD8, GART, GFPT1, HPD, HSD11B1, PYGL, RDH11

Set: PMC10143337-toxins-15-00299.nxml--Up Regulated
Study: PMC10143337
